microRNA set: GO0055015 ventricular cardiac muscle cell development
Species: Mus musculus
Database: miEAA, miRWalk GO mature

microRNAs (7):
mmu-miR-149-5p, mmu-miR-223-3p, mmu-miR-24-3p, mmu-miR-301b-3p, mmu-miR-30e-5p, mmu-miR-340-5p, mmu-miR-425-5p
